Gene list: positive regulation of phosphatase activity
Species: Homo sapiens
Database: Harmonizome dataset GO Biological Process Annotations 2023
Description: Any process that increases the rate or frequency of phosphatase activity. Phosphatases catalyze the hydrolysis of phosphoric monoesters, releasing inorganic phosphate. (Gene Ontology, GO_0010922)
Link: http://amigo.geneontology.org/amigo/term/GO_0010922
Set type: biological process
Association: gene-biological process associations from curated gene annotations
Measurement: association by literature curation

Genes (23):
MEF2C GNA12 AGTR2 IFNG ITGA1 HSP90AB1 MTOR PTPA ROCK1 CALM2 CALM3 CHP2 PLEK PPP1R15B CD300A PDGFRB RIPK3 GPLD1 BMP2 MTMR9 CALM1 PPP1R15A MAGI2
